inflammation; premature birth
Homo sapiens, Harmonizome dataset GAD Gene-Disease Associations

disease cluster belonging to disease group reproduction (Genetic Association Database)

Set type: disease
Association: gene-disease associations curated from genetic association studies
Measurement: genetic association by data aggregation from genome-wide association and other genetic association studies

Genes (10):
- CBS (cystathionine beta-synthase)
- CRHBP (corticotropin releasing hormone binding protein)
- F5 (coagulation factor V)
- IL10RA (interleukin 10 receptor subunit alpha)
- IL5 (interleukin 5)
- KL (klotho)
- PLAT (plasminogen activator, tissue type)
- PTGER3 (prostaglandin E receptor 3)
- SCNN1A (sodium channel epithelial 1 subunit alpha)
- TREM1 (triggering receptor expressed on myeloid cells 1)
